Organism: Mus musculus
Source: miRecords validated targets

Validated targets (1):
- Dkk-1: PMID 19628328

microRNA: mmu-miR-294
